Organism: Drosophila melanogaster
Source: Alliance of Genome Resources disease annotations
Evidence codes: IEA electronic annotation

Associated genes (1):
- ds (dachsous): implicated via orthology, IEA based on DCHS1 (Hsa)

Disease: Van Maldergem syndrome 1
A Van Maldergem syndrome that has material basis in homozygous mutation in the DCHS1 gene on chromosome 11p15.
Identifier: DOID:0080585
Synonyms: VMLDS1
Parent terms: is a Van Maldergem syndrome
